# SU-DHL-1

Organism: Homo sapiens
Source: Harmonizome dataset Sanger Dependency Map Cancer Cell Line Proteomics
Set type: cell line
Association: gene-cell line associations by differential expression of genes across cell lines
Measurement: protein expression by mass spectrometry

cell line derived from T-Cell Non-Hodgkin's Lymphoma Metastasis (Cell Model Passports, SIDM00390)

Higher abundance (99):
ITGA2, PAFAH1B3, MME, SNU13, RBM39, ALK, DDX59, AP3D1, GK, SLC1A5, FYCO1, PRRC2A, GNL1, SUPT5H, BLOC1S2, SDCBP, SF3B3, MKRN2, ABCF1, PSMD6, EPCAM, DHX16, EIF2S2, SPOUT1, MYO15A,
EXOSC6, EIF2S1, PRPF40A, SERPINA1, SNRPD1, FCER1G, CPNE1, NPR2, SERPINB1, HSD17B7, ARHGEF1, CNST, XRN2, AGTPBP1, EXOSC7, FLOT2, GSK3A, CXXC1, PSME3, CCDC71L, STAT3, PFKFB3, GNG8, COASY, CCDC9,
PSMD1, EFTUD2, TCERG1, JUNB, EXOSC9, GLUD1, ASCL3, ERI1, FLOT1, GYG1, OPA3, CASP4, EIF2S3, DHPS, TIMP1, MDC1, F5, EXOSC2, MAPK14, USP32, PSMD7, SUPT4H1, APOC3, PSMD2, VARS1,
SNRPB, RPS6KA3, DCTD, MIOS, CSNK2B, COBLL1, FOSL2, RNF5, HNRNPUL1, COL3A1, KPNB1, SRI, NAMPT, DIMT1, PSMD8, DNAJC7, ISY1, PSMD14, GALM, RPL23A, PSMD3, VN1R110P, ACTL9, ACLY

Lower abundance (96):
GPD2, CS, MTFMT, INF2, TAOK2, FOXRED1, SORBS1, TGOLN2, PLEKHA5, UBE4A, TRMT61A, YIPF6, ITK, TIMM8B, DHRS7B, SFPQ, SIL1, POLR2K, LOC105373961, TMEM263, VCL, VEZF1, SPR, COX6B1, ERLIN2,
SDC4, LOC105375484, TMEM230, COX7A2L, GORASP2, ANKRD54, ELOA, LRSAM1, MCRIP2, MRPL43, RMI2, TBC1D22A, PINX1, ROCK2, AK1, PHF14, MRPL54, SETD7, GPATCH11, ZFPL1, MRPL34, MRPL14, AHNAK, PLEKHF1, AARS2,
PMPCB, MRPL18, AGPS, ERCC2, MRPS18B, RAB2B, NFU1, PTP4A2, GRSF1, ALG2, SDF4, SERF2, DYNLT3, BCL2L13, MYEF2, MRRF, PPFIA1, MRPL32, ECHS1, MRPS27, MRPS28, GNG12, TRBV7-6, CLPX, PDXDC1,
IGFBP7, LAMB2, H1-1, GIT2, MAVS, PLEKHA7, SCP2, PTPRZ1, RAB1B, SPTAN1, CDC42EP1, TMTC3, ZFAND2B, ZNF292, MEA1, MRPS16, HSD17B4, TMOD2, TWF1, CLINT1, MRPS30

Link: https://cellmodelpassports.sanger.ac.uk/passports/SIDM00390
